Organism: Homo sapiens
Source: Enrichr library PFOCR Pathways 2023
Set type: genes read from a pathway figure of a published paper
Resource: https://pfocr.wikipathways.org/

Genes (14):
APC, AR, AXL, CDH1, EGFR, ELK1, ETS1, ETS2, MTOR, MYC, PTEN, SMAD3, SMAD4, SMAD7

Gene set: PMC6144355 F1
Study: PMC6144355
